Organism: Homo sapiens
Source: Probes & Drugs

Targets (4):
- DRD3 (dopamine receptor D3): biochemical pActivity 6.02
- ACHE (acetylcholinesterase (Yt blood group)): biochemical pActivity 5.26
- PTGS2 (prostaglandin-endoperoxide synthase 2): biochemical pActivity 6.1
- BPTF (bromodomain PHD finger transcription factor): biochemical pActivity 5.78

Compound: NVS-BPTF-C
